Set: PMC3083931__F1
Species: Homo sapiens
Database: Harmonizome dataset PFOCR Pathway Figure Associations 2024
Description: Canonical and noncanonical nuclear factorKB (NFKB) activation pathways (Pathway Figure Optical Character Recognition, )
Study: PMC3083931
Link: https://pfocr.wikipathways.org/figures/PMC3083931__F1.html
Set type: pathway
Association: protein-pathway associations extracted from figures in published literature
Measurement: association by literature curation

Genes (7):
TAX1BP1 RELB CD40 RELA LTBR RNF11 ITCH
